# HULC complex

Organism: Canis lupus familiaris
Source: Gene Ontology annotations
Aspect: cellular component
Evidence codes: IBA biological aspect of ancestor; IEA electronic annotation

A ubiquitin ligase complex that contains two RING finger proteins, which have ubiquitin ligase activity, in addition to a protein with ubiquitin-conjugating enzyme activity; catalyzes the ubiquitination of histone H2B at lysine 119 (or the equivalent residue). In Schizosaccharomyces the subunits are Rhp6, Shf1, Brl2/Rfp1 and Brl1/Rfp2.

Genes annotated directly (6):
- A0A8I3P4F1: part of, IBA
- LOC100856010 (ubiquitin-conjugating enzyme E2 B-like): part of, IBA
- RNF20 (ring finger protein 20): part of, IBA; IEA
- RNF40 (ring finger protein 40): part of, IBA; IEA
- UBE2B (ubiquitin conjugating enzyme E2 B): part of, IBA; IEA
- UBE2U (ubiquitin conjugating enzyme E2 U): part of, IBA

Identifier: GO:0033503
Parent terms: is a ubiquitin ligase complex; is a ubiquitin conjugating enzyme complex; part of chromatin
